Organism: Rattus norvegicus
Source: Rat Genome Database disease ontology annotations
Evidence codes: ISO sequence orthology

Genes annotated directly (1):
- Nlrp3 (NLR family, pyrin domain containing 3): ISO from OMIM; ISO from ClinVar PMID:11687797

Disease: Keratitis Fugax Hereditaria
Identifier: DOID:9008610
Synonyms: Keratoendotheliitis Fugax Hereditaria
Parent terms: is a keratitis
